stromal cell, uterus
Homo sapiens, Human Reference Atlas ASCT+B tables

Located in: stratum basalis; endometrial stroma
Organ: uterus
References: https://doi.org/10.1101/2021.01.02.425073

Gene markers (4):
- IGF1 (insulin like growth factor 1)
- MMP11 (matrix metallopeptidase 11)
- OGN (osteoglycin)
- PCOLCE (procollagen C-endopeptidase enhancer)
